peripheral nervous system neuron development
Homo sapiens, Gene Ontology annotations

The process whose specific outcome is the progression of a neuron whose cell body is located in the peripheral nervous system, from initial commitment of the cell to a neuronal fate, to the fully functional differentiated neuron.

Identifier: GO:0048935
Parent terms: is a neuron development; part of peripheral nervous system neuron differentiation
Child terms with annotated genes: peripheral nervous system neuron axonogenesis (1)
Aspect: biological process
Evidence codes: IEA electronic annotation; ISS sequence or structural similarity; TAS traceable author statement

Genes annotated directly (6):
- ETV1 (ETS variant transcription factor 1): involved in, TAS PMID:20096094
- ISL2 (ISL LIM homeobox 2): involved in, TAS PMID:20096094
- NTRK2 (neurotrophic receptor tyrosine kinase 2): involved in, IEA
- POU4F1 (POU class 4 homeobox 1): involved in, ISS; IEA
- RUNX1 (RUNX family transcription factor 1): involved in, TAS PMID:20096094
- RUNX3 (RUNX family transcription factor 3): involved in, TAS PMID:20096094

Further genes annotated to more specific terms (1):
ISL1
